Organism: Homo sapiens
Source: Probes & Drugs

Targets (6):
- CAWG_05553: cellular pActivity 5.0
- CNA1 (cornea plana 1 (autosomal dominant)): cellular pActivity 4.61
- HSP90AA1 (heat shock protein 90 alpha family class A member 1): biochemical pActivity 4.82
- PDLIM7 (PDZ and LIM domain 7): cellular pActivity 5.4
- PF3D7_1443900: biochemical pActivity 4.79
- TIMM23 (translocase of inner mitochondrial membrane 23): biochemical pActivity 5.01

Compound: PD227968
